GO term: negative regulation of endothelial cell activation
Species: Mus musculus
Database: Gene Ontology annotations
Description: Any process that stops, prevents or reduces the frequency, rate or extent of endothelial cell activation.
Identifier: GO:1904988
Synonyms: down regulation of endothelial cell activation; down-regulation of endothelial cell activation; downregulation of endothelial cell activation
Parent terms: is a negative regulation of cell activation; is a regulation of endothelial cell activation
Regulates: negatively regulates endothelial cell activation
Aspect: biological process
Evidence codes: IC inferred by curator

Genes annotated directly (1):
- Socs5 (suppressor of cytokine signaling 5): involved in, IC PMID:24255059
